Organism: Saccharomyces cerevisiae S288C
Source: Alliance of Genome Resources disease annotations
Evidence codes: IEA electronic annotation

Associated genes (1):
- DIT2 (putative cytochrome P450): implicated via orthology, IEA based on CYP4F22 (Hsa)

Disease: autosomal recessive congenital ichthyosis 5
An autosomal recessive congenital ichthyosis characterized by fine white or greyish-white scales, hyperkeratosis, moderate acanthosis, and moderate parakeratosis that has material basis in homozygous mutation in the CYP4F22 gene on chromosome 19p13.
Identifier: DOID:0060714
Synonyms: ARCI5; autosomal recessive congenital nonlamellar and nonerythrodermic ichthyosis; CYP4F22-RELATED CONDITION; ichthyosis congenita 3; ichthyosis congenita III; lamellar ichthyosis 3
Parent terms: is a autosomal recessive congenital ichthyosis
